# hydrogen peroxide mediated signaling pathway

Organism: Arabidopsis thaliana
Source: Gene Ontology annotations
Aspect: biological process
Evidence codes: IBA biological aspect of ancestor; IMP mutant phenotype

The series of molecular signals mediated by the detection of hydrogen peroxide (H2O2).

Genes annotated directly (2):
- TGA9 (bZIP transcription factor family protein): involved in, IMP PMID:27717447; IBA
- TGA10 (bZIP transcription factor family protein): involved in, IMP PMID:27717447; IBA

Identifier: GO:0071588
Synonyms: H2O2 mediated signaling pathway; hydrogen peroxide mediated signalling pathway
Parent terms: is a signal transduction
